Set: CCDC53
Species: Homo sapiens
Database: Enrichr library BioPlex 2017
Set type: proteins that physically interact with the named protein or belong to its complex
Resource: http://bioplex.hms.harvard.edu/

Genes (43):
WASHC2C BRK1 POC1B POC1A BANP HSBP1 RB1CC1 COG6 CCHCR1 RNF40 GOLGA4 DTNBP1 BICD2 WASF2 ULK1 SETDB1 WASH3P BLOC1S4 MGAT4A ATG101 GOLGA3 ZFP1 CAPZA2 GCC2 WASHC2A
WASF1 WASHC4 HSF2 TRAF6 BLOC1S1 TBC1D2B RABGAP1 WASH6P NAV1 IL18 IKBIP IER3IP1 WASHC5 RNF20 ATG13 GGA1 BLOC1S2 WASF3
